GO term: adenine/guanine mispair binding
Species: Homo sapiens
Database: Gene Ontology annotations
Description: Binding to a double-stranded DNA region containing an A/G mispair.
Identifier: GO:0035485
Synonyms: A/G mispair binding; guanine-adenine mispair binding
Parent terms: is a mismatched DNA binding
Aspect: molecular function
Evidence codes: IBA biological aspect of ancestor

Genes annotated directly (1):
- MUTYH (mutY DNA glycosylase): enables, IBA
